# nuclear RNA surveillance

Organism: Danio rerio
Source: Gene Ontology annotations
Aspect: biological process
Evidence codes: IEA electronic annotation; ISS sequence or structural similarity

A process that identifies and degrades defective or aberrant RNAs within the nucleus.

Genes annotated directly (1):
- wdr82 (WD repeat domain 82): involved in, ISS; IEA

Further genes annotated to more specific terms (18):
exosc10, ints7, magoh, exosc9, exosc2, ints15, exosc6, ints4, ints12, ints10, zcchc7, swt1, exosc5, ints2, nucleolin, ints11, ints6l, ints3

Identifier: GO:0071027
Synonyms: nuclear aberrant RNA catabolic process; nuclear RNA quality control
Parent terms: is a RNA surveillance
Child terms with annotated genes: nuclear mRNA surveillance (7); nuclear polyadenylation-dependent rRNA catabolic process (4); nuclear polyadenylation-dependent snoRNA catabolic process (2); nuclear polyadenylation-dependent snRNA catabolic process (2); TRAMP-dependent tRNA surveillance pathway (4); nuclear polyadenylation-dependent CUT catabolic process (2); antisense RNA transcript catabolic process (1); RNA polymerase II transcription initiation surveillance (9)
